# C15orf23

Organism: Homo sapiens
Source: Enrichr library BioPlex 2017
Set type: proteins that physically interact with the named protein or belong to its complex
Resource: http://bioplex.hms.harvard.edu/

Genes (12):
- PRPF19 (pre-mRNA processing factor 19)
- COPS7B (COP9 signalosome subunit 7B)
- SGF29 (SAGA complex associated factor 29)
- DEUP1 (deuterosome assembly protein 1)
- BORCS6 (BLOC-1 related complex subunit 6)
- ZNRD2 (zinc ribbon domain containing 2)
- TACC1 (transforming acidic coiled-coil containing protein 1)
- IFT57 (intraflagellar transport 57)
- USB1 (U6 snRNA biogenesis phosphodiesterase 1)
- SYCE3 (synaptonemal complex central element protein 3)
- CCDC89 (coiled-coil domain containing 89)
- IFT74 (intraflagellar transport 74)
